Organism: Mus musculus
Source: Enrichr library Allen Brain Atlas
Set type: genes expressed above or below the brain average in a brain structure
Resource: http://www.brain-map.org/

Up-regulated or higher (301):
Abcc4, Acss1, Actn2, Adamts3, Adh4, Adra2b, Agxt2, Aknad1, Aldh5a1, Ankrd44, Anxa2, Apold1, Arsj, Axin2, B3gat3, Bbs10, Bcl10, Bcl11b, Bend6, Bpifa3, Btbd16, Btn2a2, C11ORF88, C19ORF18, C19ORF45,
C1ORF106, C1ORF189, C20ORF96, C2ORF81, C4ORF47, C9ORF9, Cachd1, Carmil1, Ca3, Ccbe1, CCDC169-SOHLH2, Ccdc17, Ccdc82, Ccl25, Cd2, Cd83, Cdc23, Cdc40, Cdh19, Cdh24, Cdhr4, Cfap52, Cfh, Chordc1, Chrna3,
Ciita, Clcf1, Clp1, Clvs2, Cnmd, Col15a1, Col16a1, Colec10, Crebzf, Crlf1, Csrp1, Cxcl5, Cxxc1, Cygb, Cyp7b1, Cyth3, Ddx31, Ddx41, Dgka, Dip2c, Dnaaf19, Dpp4, Dpt, Dpy19l2, Drd3,
Dsg4, Dsp, Dydc1, Efcab7, Egfl7, Enkur, Epha7, Epha8, Esrrb, F2rl2, Fcrl1, Ffar3, Fhad1, Fxyd3, Fyco1, Ghrh, Ghrl, Gjb6, Gjd3, Glis3, Glp1r, Gpbp1, Gpc4, Gpha2, Gpr160,
Gpr55, Grin2d, Gstcd, Gtsf1, Heatr5a, Hephl1, Hes3, Hp, Htatsf1, Htr4, Ift122, Igbp1, Il10, Invs, Itga4, Kcnh8, Kif6, Krt5, Krt81, Krtdap, Laptm5, Lct, Lefty2, Lrr1, Lrrc3b,
Lrrtm4, Lsg1, Ltbp3, Lyg2, Lyst, Marchf11, Mcm6, Mettl15, Mfsd1, Mrc1, Mthfsd, Myl9, Myo15a, Myom1, Mzt1, Naglu, Ndufs3, Nell1, Nfkb2, Nlrc5, Nova1, Npr2, Nr0b1, Nr2e3, Nrip2,
Nsun7, Ntng1, Nudt13, Nxt2, Odad2, Oplah, Or10a2, Or14j1, Id3, Or2b11, Or6n1, Or9a2, Otx2, Pabir2, Pax3, Pcgf5, Pdcd1lg2, Pde6c, Pds5a, Pef1, Pigh, Pigl, Pik3r6, Pikfyve, Pitx2,
Pkia, Pkib, Plb1, Plcl1, Ppie, Ppp1r11, Ppp1r27, Prc1, Prdm5, Prox1, Prss41, Prss45, Psd4, Rab11a, Rasl10a, Rassf1, REG1B, Renbp, Retsat, Rfwd3, Rfx6, Rfx7, Rhbg, Riiad1, Rln1,
Rnase11, Rnase9, Rnf141, Rpl24, Rpl27, Rras2, Rwdd3, Sars2, Cd36, Scgn, Scrt2, Sec24d, Sema3f, Sema6a, Senp2, Serpini2, She, Sipa1l2, Sipa1l3, Slc13a2, Slc15a4, Slc24a1, Slc25a15, Slc25a34, Slc25a42,
Slc25a43, Slc26a1, Slc26a5, Slc4a7, Slc5a12, Slc66a2, Slc67a1, Slc6a12, Slc7a11, Slco4c1, Smarcd2, Sp1, Spag8, Spdef, Spef2, Spink1, Spo11, Spp2, Srek1, St18, St3gal6, Stk32b, Stxbp6, Suclg2, Sys1,
Tab2, Taf4b, Tanc1, Tbc1d22a, Tceanc, Tcf12, Tcf7l2, Tdo2, Tex13b, Tm4sf1, Tmprss3, Tnf, Tph1, Trim55, Trim8, Trit1, Trpc6, Tst, Ttc16, Ttc4, Ttll10, Ttn, Ttpa, Tufm, Ubqlnl,
Ugdh, Unc45b, Ush2a, Vav3, Vgll2, Vps45, Vtn, Vwa3a, Wipi1, Wwtr1, Ybey, Zbbx, Zbtb10, Zdhhc12, Zfp467, Zfp689, Zfpm2, Zkscan17, ZNF175, ZNF205, ZNF226, ZNF23, ZNF566, ZNF606, ZNF726,
ZNF799

Down-regulated or lower (300):
Fgf6, Zranb3, Ntsr1, Snrnp25, Cask, Fbp2, Ttll12, MS4A6A, Zcchc4, Col24a1, Creb1, Tssk3, Armc8, Spata20, Gpr176, Panx1, Slc28a2, Creb3l3, Cfap263, Cd5, Zbtb22, Ppp1r3g, C2ORF72, Sh3bp5l, Cep70,
Gtf2h2, Zdhhc13, Ldhd, Dnd1, Cyb5rl, Tlr1, Ctdspl, Nuf2, Cyb5r1, Anxa4, Pkp3, Mapre1, Hspa14, Arf6, Ccl22, Alpk2, Apoc2, Mgat2, Prkci, Tut1, Plcb3, Cfap68, HIST1H2BI, Nab2, Kcne2,
Mylpf, Timd4, Gls, Aimp2, Iqcj, Sbsn, Snx8, Cdc34, Slc45a2, Krt23, Psen1, Zbp1, Kif12, Pctp, Dcaf10, Ccr9, Cxcl16, Trmt6, Tmem117, Frmpd4, Ap3s2, Etnk2, Paics, Nagk, Dpep3,
Cpne2, Msln, Anxa7, OR11L1, Parp14, Tlr8, Vps72, Tipin, Jam2, Foxd4, P4ha2, Atg12, Rnf222, Mmp11, Zfp42, Gabra6, Coq8b, Il2rb, Clptm1l, Gcnt1, Efna5, Dhh, Mrps18b, Myo1c, Vpreb3,
Dera, Fdft1, Ube2f, Tm6sf1, ZNF208, Abhd2, Ccdc54, Metrnl, Prg3, Ppm1d, Duoxa1, Rab22a, Pnpla2, Scrn2, Tex261, B3gnt8, Rpp21, Chrm4, Muc13, Tpp2, Crh, Krtcap2, Cd3e, Sema3a, Rala,
Larp1, Nucb2, Btla, Gmds, Fgf15, Mepe, Dhcr7, Gask1a, Dctd, Adh7, Cntd1, Fgd2, Fam149b, Enox2, Ncapg, Mmp3, Ccdc8, Epx, Gnmt, Prdx4, Niban1, Retreg1, Abcd4, Mrps23, Cenph,
Csnk2b, Stn1, Hps1, Arpc2, P2rx3, Rad54l, Nsun5, Pigk, Cep152, Rassf7, Pold2, Gpt, C3ORF38, Birc5, Rgs11, Cd320, Tbl1x, Homer2, Osgin1, Ankrd35, Pip, Mrpl32, Dhrs11, Prkab1, Aox1,
Hsd17b14, Hsf2, Chmp1a, Ccn4, Nbeal2, Stxbp2, Zfp112, Rnf115, Bid, Cnr2, Srbd1, Aspdh, Actn4, Cpap, Slc68a1, S100a10, Nmb, Fbxo8, Tusc2, Ipo13, Negr1, Dlx1, Terf1, C19ORF10, Tead4,
Crybb1, Odf2l, B3galt1, Otol1, Spryd4, Rab3b, Gtf2h4, Cd8b1, Slc41a3, Atic, Tsen34, Bag2, Mucl3, Cthrc1, C1ORF85, Tbxas1, Adm, Wnt4, Tnfrsf8, Pik3r4, Usp16, Ints9, Nipsnap3a, Rnpepl1, Txn1,
Ifi204, B3gnt7, Prdm4, Fabp5, Msh4, Bahcc1, Med31, F2, Htr3b, Hpcal1, Crp, Plce1, Nsmce1, Mcrs1, Pag1, Pex5, Zfp750, Fosl2, Jaml, Kcnk13, Mrps12, Yap1, Ube2a, Prelid3b, Ccdc83,
Ptgr2, C9ORF131, Hivep3, Crhr2, Lrrc14, Trim27, Pgd, Msgn1, Marco, Slamf7, Hoxa3, Fam124a, Fuca2, Snrnp27, Nras, Fam76b, Rhebl1, Tex22, Plbd1, Art3, Eif2b4, Acads, Tbck, Aldh1l2, Mep1a,
Pla2g2c, Dnajb4, Eda2r, Nlrp10, Uso1, Rfc3, Btn1a1, Vangl2, C15ORF57, Col19a1, Bcorl1, Rcc1l, Nfil3, Tcta, Unc119b, Bcat2, Nfu1, Pdcl, Map3k11, Hpgds, Pcmtd1, Nphp4, Grin3b, Lrrc8a, Nuak1

Set: lateral part of CoP
